Organism: Caenorhabditis elegans
Source: WormEnrichr library PPI Hubs BioGRID 2018
Set type: interaction partners of the named gene

Genes (13):
- alp-1 (LIM zinc-binding domain-containing protein;PDZ and LIM domain protein Zasp)
- cks-1 (Cyclin-dependent kinases regulatory subunit)
- F08G2.5 (WW domain-containing protein)
- ftn-1 (Ferritin)
- pqn-54 (Prion-like-(Q/N-rich)-domain-bearing protein)
- R02F11.1 (CC domain-containing protein)
- ric-8 (Chaperone ric-8;Synembryn;Synembryn-A)
- rpn-2 (26S proteasome non-ATPase regulatory subunit 1)
- rpt-4 (putative 26S proteasome regulatory subunit 10B)
- slfl-5 (Tr-type G domain-containing protein)
- uso-1 (Uso1_p115_head domain-containing protein)
- vav-1 (Protein vav;Protein vav-1)
- vha-2 (V-type proton ATPase 16 kDa proteolipid subunit c 3)

Set: eef-1A.1
